Organism: Homo sapiens
Source: Harmonizome dataset GWASdb SNP-Disease Associations
Set type: disease
Association: gene-disease associations by manual GWAS curation
Measurement: genetic association by data aggregation from genome-wide association and other genetic association studies

Genes (101):
ADAMTS19 MCC PLXDC2 DCP2 SCARA5 NEK11 PUM2 PERP KIAA1217 ZNF831 CSMD1 SRGAP3 FNDC3B CDH4 EPHA4 PAK5 NEDD4L VCL APBA1 NPAP1 SLC14A2 GNAO1 CADM2 KCNH1 SACS
HEG1 NUP98 SLC9A9 MAPK14 WDR26 DOCK1 LRP1B NIN AQP9 ARHGEF17 BAHCC1 HUNK NTRK2 PRKG1 SPAG17 PVT1 PTCRA PDGFD CACHD1 CSMD2 GRID2 PARD3B DAG1 ATP8A2 MR1
SASH1 IGF2R NCKAP5 FRYL NELL2 ADAMTS12 SLC44A3 PAX8 CACNG3 HELQ BTBD9 RUBCNL ATP8B4 SERPINB9 LOXHD1 TUBA8 DOCK2 NLGN1 MAP3K6 ZDHHC14 CYYR1 SEMA6D DROSHA OR51B5 TPRG1
ESPNL INTS9 CAMK2A WWOX SERPINI1 CYP2B6 MYOM2 BDNF-AS DNHD1 KCNMB4 PTPRT ALDH1B1 MGC27382 MST1 THSD4 PKD1L1 FRMD4A TNFRSF10B GPR158 DISC1 UAP1 MYO5C C5orf22 SCFD2 TBX15
TMEM164

Gene set: premature ovarian failure
An ovarian disease where ovaries do not produce estrogen despite high levels of circulating gonadotropins in women under 40. (Human Disease Ontology, DOID_5426)
Link: http://jjwanglab.org/gwasdb/gwasdb2/gwasdb2/go_trait/DOID:5426
